# GO0007252 i kappab phosphorylation

Organism: Homo sapiens
Source: miEAA, miRWalk GO mature

microRNAs (37):
hsa-let-7b-5p, hsa-let-7d-5p, hsa-let-7i, hsa-let-7i-5p, hsa-miR-1-3p, hsa-miR-103a-3p, hsa-miR-105-5p, hsa-miR-106b-5p, hsa-miR-10a-5p, hsa-miR-1226-5p, hsa-miR-1229-3p, hsa-miR-124-3p, hsa-miR-146a-5p, hsa-miR-15a-5p, hsa-miR-16-5p, hsa-miR-183-5p, hsa-miR-195-5p, hsa-miR-19a-3p, hsa-miR-19b-3p, hsa-miR-21-5p, hsa-miR-221-3p, hsa-miR-222-3p, hsa-miR-223-3p, hsa-miR-23b-3p, hsa-miR-24-3p,
hsa-miR-26b-5p, hsa-miR-296-3p, hsa-miR-320a-3p, hsa-miR-320b, hsa-miR-335-5p, hsa-miR-34a-5p, hsa-miR-3619-5p, hsa-miR-484, hsa-miR-615-3p, hsa-miR-769-5p, hsa-miR-92a-3p, hsa-miR-93-3p
